# Seizures, Auditory

Organism: Homo sapiens
Source: DisGeNET, all sources
Class: Pathologic Function

Score 0.3 or more (101):
ABAT, ACAT1, ACHE, ADCYAP1, ADORA2A, ADRA1B, AGT, ALAD, ALPL, APEX1, APOE, ATP7A, BCHE, BDNF, CAT, CCK, CHAT, CHRM1, CHRNA3, CHRNA4, CHRNA5, CHRNA7, CHRNB4, CLU, ABCC2,
CNR1, CRH, CYP11A1, DRD1, DRD2, DRD3, FAAH, FGF2, FOXG1, FOS, GABRA5, GAD2, GAMT, GNB3, GRIK1, HTR1A, HTR1B, IDH2, IFNB1, IL1B, IL6, IMPA1, INS, KCNA2, KCNJ11,
KCNQ2, LEP, LETM1, MECP2, MT3, NGF, NGFR, NOS1, NOS2, NPY, OPRK1, OPRM1, OXT, PAM, PDYN, POLG, POMC, PRKCD, PTGS2, PVALB, REST, SLC1A1, SLC2A1, SLC6A1, SLC6A2,
SLC8A1, SLC8A3, SOD2, SST, SSTR2, CDKL5, SYN2, TBCD, TCF4, TRH, TSC1, TSC2, SLC30A1, MPDZ, NRP2, SIGMAR1, PNKP, GHRL, RBFOX1, CNNM2, PLPPR1, SLC17A7, SLC12A5, MIB1, PIGM,
HCN1

Score 0.1 to 0.3 (1):
ABCB1

UMLS: C0422852
